GO term: response to fluid shear stress
Species: Homo sapiens
Database: Gene Ontology annotations
Description: Any process that results in a change in state or activity of a cell or an organism (in terms of movement, secretion, enzyme production, gene expression, etc.) as a result of a fluid shear stress stimulus. Fluid shear stress is the force acting on an object in a system where the fluid is moving across a solid surface.
Identifier: GO:0034405
Parent terms: is a response to stress
Child terms with annotated genes: response to laminar fluid shear stress (35); cellular response to fluid shear stress (44); response to oscillatory fluid shear stress (5)
Aspect: biological process
Evidence codes: IDA direct assay; IEA electronic annotation; IEP expression pattern; IMP mutant phenotype; NAS non-traceable author statement

Genes annotated directly (9):
- EPB41 (erythrocyte membrane protein band 4.1): involved in, NAS PMID:37895291
- NOS3 (nitric oxide synthase 3): involved in, IEP PMID:10376603
- GPR68 (G protein-coupled receptor 68): involved in, IDA PMID:29677517; IEA
- CITED2 (Cbp/p300 interacting transactivator with ED-rich tail 2): involved in, IMP PMID:12960175
- MPP1 (MAGUK p55 scaffold protein 1): involved in, NAS PMID:37895291
- AKT1 (AKT serine/threonine kinase 1): involved in, IMP PMID:10376603
- CSF2 (colony stimulating factor 2): involved in, IEA
- P2RX4 (purinergic receptor P2X 4): involved in, IDA PMID:10969036
- GYPC (glycophorin C (Gerbich blood group)): involved in, NAS PMID:37895291

Complexes and other annotated entities (1):
- Actin junctional complex: involved in, NAS PMID:37895291

Further genes annotated to more specific terms (47):
- ABCA1 (ATP binding cassette subfamily A member 1)
- ABL1 (ABL proto-oncogene 1, non-receptor tyrosine kinase)
- ADCY1 (adenylate cyclase 1)
- ADCY2 (adenylate cyclase 2)
- ADCY3 (adenylate cyclase 3)
- ADCY4 (adenylate cyclase 4)
- ADCY5 (adenylate cyclase 5)
- ADCY6 (adenylate cyclase 6)
- ADCY7 (adenylate cyclase 7)
- ADCY8 (adenylate cyclase 8)
- ADCY9 (adenylate cyclase 9)
- ASS1 (argininosuccinate synthase 1)
- CAPN2 (calpain 2)
- GNAS (GNAS complex locus)
- HAS2 (hyaluronan synthase 2)
- HDAC3 (histone deacetylase 3)
- KLF2 (KLF transcription factor 2)
- KLF4 (KLF transcription factor 4)
- MAP2K5 (mitogen-activated protein kinase kinase 5)
- MAPK7 (mitogen-activated protein kinase 7)
- MEF2C (myocyte enhancer factor 2C)
- MIR126 (microRNA 126)
- MIR92A1 (microRNA 92a-1)
- MMP2 (matrix metallopeptidase 2)
- MTOR (mechanistic target of rapamycin kinase)
- MTSS1 (MTSS I-BAR domain containing 1)
- NFE2L2 (NFE2 like bZIP transcription factor 2)
- PDPK1 (3-phosphoinositide dependent protein kinase 1)
- PKD2 (polycystin 2, transient receptor potential cation channel)
- PKN2 (protein kinase N2)
- PLEC (plectin)
- PPP2CA (protein phosphatase 2 catalytic subunit alpha)
- PRKACA (protein kinase cAMP-activated catalytic subunit alpha)
- PRKACB (protein kinase cAMP-activated catalytic subunit beta)
- PRKACG (protein kinase cAMP-activated catalytic subunit gamma)
- PRKAR1A (protein kinase cAMP-dependent type I regulatory subunit alpha)
- PRKAR1B (protein kinase cAMP-dependent type I regulatory subunit beta)
- PRKAR2A (protein kinase cAMP-dependent type II regulatory subunit alpha)
- PRKAR2B (protein kinase cAMP-dependent type II regulatory subunit beta)
- PTK2 (protein tyrosine kinase 2)
- PTPN1 (protein tyrosine phosphatase non-receptor type 1)
- SMAD6 (SMAD family member 6)
- SMAD7 (SMAD family member 7)
- SOCS5 (suppressor of cytokine signaling 5)
- SREBF2 (sterol regulatory element binding transcription factor 2)
- TGFB1 (transforming growth factor beta 1)
- XBP1 (X-box binding protein 1)
